Transcription factor: mdt-15 (Mediator of RNA polymerase II transcription subunit 15)
Species: Caenorhabditis elegans
Database: TransmiR v3, ChIP-seq

Level 1: binding at a predicted promoter (7):
- cel-mir-8190
- cel-mir-1830
- cel-mir-239a
- cel-mir-52
- cel-mir-86
- cel-mir-8211
- cel-mir-249

Level 2: binding at a promoter supported by high-throughput data (1):
cel-mir-2215
